Organism: Homo sapiens
Source: TransmiR v3, ChIP-seq

Level 1: binding at a predicted promoter (196):
hsa-mir-101-1, hsa-mir-10392, hsa-mir-10394, hsa-mir-10396a, hsa-mir-10397, hsa-mir-10400, hsa-mir-10401, hsa-mir-10522, hsa-mir-10523, hsa-mir-10525, hsa-mir-106b, hsa-mir-1179, hsa-mir-1180, hsa-mir-1184-1, hsa-mir-12115, hsa-mir-12119, hsa-mir-12122, hsa-mir-12128, hsa-mir-12133, hsa-mir-12135, hsa-mir-12136, hsa-mir-1225, hsa-mir-1226, hsa-mir-1231, hsa-mir-1234,
hsa-mir-1252, hsa-mir-1260b, hsa-mir-1271, hsa-mir-1285-2, hsa-mir-1288, hsa-mir-1301, hsa-mir-1302-10, hsa-mir-1302-2, hsa-mir-1302-3, hsa-mir-130a, hsa-mir-132, hsa-mir-146b, hsa-mir-1470, hsa-mir-1538, hsa-mir-17, hsa-mir-181a-2, hsa-mir-181b-2, hsa-mir-181c, hsa-mir-181d, hsa-mir-1843, hsa-mir-18a, hsa-mir-190a, hsa-mir-197, hsa-mir-1976, hsa-mir-19a,
hsa-mir-19b-1, hsa-mir-20a, hsa-mir-212, hsa-mir-219a-1, hsa-mir-219b, hsa-mir-2467, hsa-mir-25, hsa-mir-26b, hsa-mir-3085, hsa-mir-3124, hsa-mir-3134, hsa-mir-3139, hsa-mir-3153, hsa-mir-3155a, hsa-mir-3180-1, hsa-mir-3180-2, hsa-mir-3180-3, hsa-mir-3180-5, hsa-mir-3184, hsa-mir-3188, hsa-mir-3190, hsa-mir-3195, hsa-mir-3198-1, hsa-mir-3198-2, hsa-mir-320b-1,
hsa-mir-338, hsa-mir-33b, hsa-mir-342, hsa-mir-3609, hsa-mir-3648-1, hsa-mir-3648-2, hsa-mir-3649, hsa-mir-3650, hsa-mir-3665, hsa-mir-3671, hsa-mir-3678, hsa-mir-3908, hsa-mir-3919, hsa-mir-3928, hsa-mir-3943, hsa-mir-4322, hsa-mir-4329, hsa-mir-4425, hsa-mir-4440, hsa-mir-4441, hsa-mir-4442, hsa-mir-4444-1, hsa-mir-4451, hsa-mir-4464, hsa-mir-4478,
hsa-mir-4479, hsa-mir-4487, hsa-mir-4488, hsa-mir-4492, hsa-mir-4508, hsa-mir-4514, hsa-mir-4515, hsa-mir-4516, hsa-mir-4517, hsa-mir-4519, hsa-mir-4520-2, hsa-mir-4522, hsa-mir-4530, hsa-mir-4638, hsa-mir-4644, hsa-mir-4660, hsa-mir-4665, hsa-mir-4674, hsa-mir-4678, hsa-mir-4680, hsa-mir-4712, hsa-mir-4722, hsa-mir-4724, hsa-mir-4728, hsa-mir-4734,
hsa-mir-4737, hsa-mir-4746, hsa-mir-4747, hsa-mir-4749, hsa-mir-4754, hsa-mir-4757, hsa-mir-4771-2, hsa-mir-4785, hsa-mir-4787, hsa-mir-4793, hsa-mir-4794, hsa-mir-4797, hsa-mir-4804, hsa-mir-5002, hsa-mir-5188, hsa-mir-5194, hsa-mir-5584, hsa-mir-563, hsa-mir-568, hsa-mir-5690, hsa-mir-5693, hsa-mir-5708, hsa-mir-5787, hsa-mir-598, hsa-mir-6073,
hsa-mir-6077, hsa-mir-6083, hsa-mir-6089-1, hsa-mir-6090, hsa-mir-6129, hsa-mir-6131, hsa-mir-6511a-2, hsa-mir-6516, hsa-mir-6529, hsa-mir-657, hsa-mir-658, hsa-mir-661, hsa-mir-663a, hsa-mir-6719, hsa-mir-6724-1, hsa-mir-6724-2, hsa-mir-6724-3, hsa-mir-6726, hsa-mir-6736, hsa-mir-6770-2, hsa-mir-6777, hsa-mir-6780b, hsa-mir-6782, hsa-mir-6784, hsa-mir-6794,
hsa-mir-6795, hsa-mir-6798, hsa-mir-6808, hsa-mir-6833, hsa-mir-6842, hsa-mir-6859-2, hsa-mir-6872, hsa-mir-6883, hsa-mir-6886, hsa-mir-7-2, hsa-mir-7-3, hsa-mir-7845, hsa-mir-8075, hsa-mir-9-1, hsa-mir-9-2, hsa-mir-9-3, hsa-mir-92a-1, hsa-mir-93, hsa-mir-942, hsa-mir-9899, hsa-mir-9903

Level 2: binding at a promoter supported by high-throughput data (448):
hsa-mir-6806, hsa-mir-3938, hsa-mir-4452, hsa-mir-6881, hsa-mir-1537, hsa-mir-761, hsa-mir-7854, hsa-mir-6743, hsa-mir-571, hsa-mir-4745, hsa-mir-3158-1, hsa-mir-3121, hsa-mir-3651, hsa-mir-4799, hsa-mir-643, hsa-mir-5697, hsa-mir-4701, hsa-mir-3128, hsa-mir-4434, hsa-mir-8064, hsa-mir-548s, hsa-mir-6822, hsa-mir-6740, hsa-mir-5088, hsa-mir-6761,
hsa-let-7d, hsa-mir-4720, hsa-mir-1304, hsa-mir-3655, hsa-mir-6865, hsa-mir-3138, hsa-mir-3610, hsa-mir-135a-1, hsa-mir-6764, hsa-mir-8072, hsa-mir-6850, hsa-mir-26a-2, hsa-mir-4753, hsa-mir-559, hsa-mir-3656, hsa-mir-6866, hsa-mir-3183, hsa-mir-3170, hsa-mir-636, hsa-mir-3680-1, hsa-mir-505, hsa-mir-3960, hsa-mir-4700, hsa-mir-6879, hsa-mir-7107,
hsa-mir-6763, hsa-mir-30e, hsa-mir-6125, hsa-mir-6810, hsa-mir-5706, hsa-mir-5047, hsa-mir-484, hsa-mir-7150, hsa-mir-6737, hsa-mir-4646, hsa-mir-548k, hsa-mir-148a, hsa-mir-4326, hsa-mir-548aq, hsa-mir-1255b-2, hsa-mir-1255a, hsa-mir-4655, hsa-mir-3917, hsa-mir-4735, hsa-let-7a-1, hsa-mir-6848, hsa-mir-6855, hsa-mir-4263, hsa-mir-4676, hsa-mir-4295,
hsa-mir-365a, hsa-mir-2861, hsa-mir-6750, hsa-mir-1182, hsa-mir-1343, hsa-mir-1305, hsa-mir-4498, hsa-mir-3115, hsa-mir-103a-2, hsa-mir-1262, hsa-mir-1266, hsa-mir-4469, hsa-mir-4639, hsa-mir-6864, hsa-mir-1913, hsa-mir-3191, hsa-mir-6734, hsa-mir-4485, hsa-mir-6749, hsa-mir-6844, hsa-mir-320a, hsa-mir-4726, hsa-mir-6732, hsa-mir-6812, hsa-mir-5089,
hsa-mir-95, hsa-mir-6770-3, hsa-mir-1307, hsa-mir-6853, hsa-mir-3926-1, hsa-mir-558, hsa-mir-3173, hsa-mir-6799, hsa-mir-4673, hsa-mir-1289-1, hsa-mir-3126, hsa-mir-16-1, hsa-mir-423, hsa-mir-499a, hsa-mir-3150a, hsa-mir-6721, hsa-mir-4422, hsa-mir-7152, hsa-mir-1273d, hsa-mir-4480, hsa-mir-6751, hsa-mir-6786, hsa-mir-555, hsa-mir-6840, hsa-mir-4681,
hsa-mir-30c-2, hsa-mir-2355, hsa-mir-630, hsa-mir-6804, hsa-mir-4473, hsa-mir-3181, hsa-mir-671, hsa-mir-4657, hsa-mir-6505, hsa-mir-3176, hsa-mir-4306, hsa-mir-5010, hsa-mir-548h-3, hsa-mir-551a, hsa-mir-3199-2, hsa-let-7e, hsa-mir-5004, hsa-mir-1244-1, hsa-mir-569, hsa-mir-621, hsa-mir-24-2, hsa-mir-103a-1, hsa-mir-590, hsa-mir-548n, hsa-mir-1183,
hsa-mir-7161, hsa-mir-4723, hsa-mir-1285-1, hsa-mir-6747, hsa-mir-491, hsa-mir-15a, hsa-mir-8086, hsa-mir-6776, hsa-mir-1250, hsa-mir-4781, hsa-mir-6506, hsa-mir-6741, hsa-mir-3653, hsa-mir-3614, hsa-mir-640, hsa-mir-4504, hsa-mir-3177, hsa-mir-548ar, hsa-mir-4684, hsa-mir-7641-2, hsa-mir-1302-11, hsa-mir-548c, hsa-mir-378d-2, hsa-mir-6852, hsa-mir-4648,
hsa-mir-3691, hsa-mir-4786, hsa-mir-3688-2, hsa-mir-33a, hsa-mir-3973, hsa-mir-589, hsa-mir-107, hsa-mir-326, hsa-mir-580, hsa-mir-4782, hsa-mir-5096, hsa-mir-4651, hsa-mir-6838, hsa-mir-22, hsa-mir-7706, hsa-mir-5572, hsa-mir-4677, hsa-mir-7851, hsa-mir-8085, hsa-mir-4637, hsa-mir-616, hsa-mir-6746, hsa-mir-4642, hsa-mir-125a, hsa-mir-5585,
hsa-mir-4525, hsa-mir-4748, hsa-mir-3978, hsa-mir-6785, hsa-mir-6727, hsa-mir-647, hsa-mir-21, hsa-mir-4315-1, hsa-mir-544b, hsa-mir-4795, hsa-mir-4784, hsa-mir-8055, hsa-mir-32, hsa-mir-3161, hsa-mir-3662, hsa-mir-4750, hsa-mir-3677, hsa-mir-7703, hsa-mir-5587, hsa-mir-885, hsa-mir-6756, hsa-mir-5191, hsa-mir-578, hsa-mir-4688, hsa-mir-6892,
hsa-mir-548d-1, hsa-mir-4659a, hsa-mir-6504, hsa-mir-4775, hsa-mir-550a-3, hsa-mir-1254-1, hsa-mir-6816, hsa-mir-4729, hsa-mir-6762, hsa-mir-3944, hsa-mir-6856, hsa-mir-6859-3, hsa-mir-641, hsa-mir-6836, hsa-mir-7106, hsa-mir-4315-2, hsa-mir-340, hsa-mir-345, hsa-mir-4633, hsa-mir-6889, hsa-mir-1276, hsa-mir-3163, hsa-mir-4438, hsa-mir-3127, hsa-mir-4296,
hsa-mir-6755, hsa-mir-30a, hsa-mir-27a, hsa-mir-4668, hsa-mir-6511a-1, hsa-mir-937, hsa-mir-3659, hsa-mir-6859-1, hsa-mir-608, hsa-mir-583, hsa-mir-3162, hsa-mir-1303, hsa-mir-5091, hsa-mir-5582, hsa-mir-4647, hsa-mir-4658, hsa-mir-4474, hsa-let-7f-1, hsa-mir-6508, hsa-mir-4448, hsa-mir-6514, hsa-mir-3680-2, hsa-mir-550a-2, hsa-mir-591, hsa-mir-619,
hsa-mir-4721, hsa-mir-1292, hsa-mir-1296, hsa-mir-4758, hsa-mir-4714, hsa-mir-624, hsa-mir-4453, hsa-mir-6767, hsa-mir-6847, hsa-mir-601, hsa-mir-548o-2, hsa-mir-147b, hsa-mir-6769a, hsa-mir-1825, hsa-mir-4470, hsa-mir-6819, hsa-mir-4762, hsa-mir-5001, hsa-mir-92b, hsa-mir-6869, hsa-mir-1228, hsa-mir-6515, hsa-mir-635, hsa-mir-1302-4, hsa-mir-593,
hsa-mir-8077, hsa-mir-4741, hsa-mir-6793, hsa-mir-3140, hsa-mir-3940, hsa-mir-6748, hsa-mir-6801, hsa-mir-320b-2, hsa-mir-4738, hsa-mir-30d, hsa-mir-933, hsa-mir-6882, hsa-mir-6780a, hsa-mir-2277, hsa-mir-877, hsa-let-7i, hsa-mir-99b, hsa-mir-6870, hsa-mir-193b, hsa-mir-3935, hsa-mir-3125, hsa-mir-6742, hsa-mir-30c-1, hsa-mir-7974, hsa-mir-149,
hsa-mir-6779, hsa-mir-4774, hsa-mir-3654, hsa-mir-6511b-1, hsa-mir-638, hsa-mir-613, hsa-mir-30b, hsa-mir-762, hsa-mir-3605, hsa-mir-3684, hsa-mir-23a, hsa-mir-7110, hsa-mir-586, hsa-mir-1284, hsa-mir-6826, hsa-mir-4663, hsa-mir-4449, hsa-mir-1278, hsa-mir-6759, hsa-mir-620, hsa-mir-28, hsa-mir-548aw, hsa-mir-6735, hsa-mir-597, hsa-mir-4459,
hsa-mir-6797, hsa-mir-5687, hsa-mir-101-2, hsa-mir-581, hsa-mir-765, hsa-mir-4672, hsa-mir-4706, hsa-mir-6739, hsa-mir-3064, hsa-mir-7705, hsa-mir-4796, hsa-mir-6766, hsa-mir-198, hsa-mir-8063, hsa-mir-4803, hsa-mir-3613, hsa-mir-1281, hsa-mir-4511, hsa-mir-3179-1, hsa-mir-4512, hsa-mir-607, hsa-mir-4764, hsa-let-7g, hsa-mir-637, hsa-mir-548at,
hsa-mir-219a-2, hsa-mir-6862-1, hsa-mir-6837, hsa-mir-6717, hsa-mir-140, hsa-mir-3909, hsa-mir-3922, hsa-mir-6832, hsa-mir-548j, hsa-mir-2909, hsa-mir-548a-3, hsa-mir-4669, hsa-mir-6829, hsa-mir-4467, hsa-mir-4482, hsa-mir-659, hsa-mir-4730, hsa-mir-4285, hsa-mir-6807, hsa-mir-6733, hsa-mir-1914, hsa-mir-6862-2, hsa-mir-551b, hsa-mir-320e, hsa-mir-3165,
hsa-mir-3133, hsa-mir-4766, hsa-mir-5090, hsa-mir-548al, hsa-mir-6770-1, hsa-mir-6802, hsa-mir-652, hsa-mir-6509, hsa-mir-3939, hsa-mir-4312, hsa-mir-3179-4, hsa-mir-1236, hsa-mir-6868, hsa-mir-1322, hsa-mir-4768, hsa-mir-6079, hsa-mir-548e, hsa-mir-3652, hsa-mir-6796, hsa-mir-940, hsa-mir-4292, hsa-mir-4641, hsa-mir-8066, hsa-mir-6871, hsa-mir-4742,
hsa-mir-346, hsa-mir-6775, hsa-mir-1256, hsa-mir-550a-1, hsa-mir-4424, hsa-mir-6803, hsa-mir-612, hsa-mir-4755, hsa-mir-3135a, hsa-mir-548ac, hsa-mir-210, hsa-mir-4709, hsa-mir-4653, hsa-mir-5006, hsa-mir-6849, hsa-mir-4649, hsa-mir-7-1, hsa-mir-3615, hsa-mir-939, hsa-mir-4523, hsa-mir-7111, hsa-mir-4499, hsa-mir-627

Transcription factor: FGFR1 (fibroblast growth factor receptor 1)
